Organism: Homo sapiens
Source: ChEA3 tissue library, brain
Content: genes co-expressed with the factor in samples of this tissue

Co-expressed genes (300):
RP11-66C24.1, LL22NC03-22A12.12, IGLV2-23, CR848007.5, PRC1, AC004893.10, RP11-928F19.3, RP11-275F13.3, RBM22P3, HSFY3P, PTPRCAP, OR2C1, LLNLF-173C4.2, CTB-133G6.1, HMGB3P4, TRGVB, HMGB3P9, ARF1P2, SLC7A5P2, IL1RAP, ANXA2, NEURL2, BZW2, RP11-477J21.2, CTSK,
ACVR2A, RP11-535N6.2, E4F1, ELSPBP1, SMC1A, OR1G1, SPATA16, CTTN, UNC93B5, HSPE1P14, SPEN, RAD21L1, RP1-142F18.2, EXOSC1, RP11-544O24.2, RP11-507K13.6, CHCHD3, MORC2, HMGB3P22, ATP5MC1P8, TSN, RP1-302G2.5, RP11-102M11.1, CCDC60, RP11-34P13.15,
UGT2B29P, EQTN, WDR11, NOB1, OR5F2P, TAT, PON3, OSTC, RP11-385N17.3, RP11-91K8.2, GDPD3, TCAF1P1, MMACHC, SNX19P3, GGTLC2, MUC20P1, ZC3HC1, AC009237.17, AC009238.7, GH1, OSCAR, IGLV3-9, AAAS, CLK3, ZPBP2,
WEE1, TGFBRAP1, RP11-167N24.3, TP53BP1, VMA12, DNAJB11, SCUBE3, AC026248.1, EYA3, RFPL4B, CTH, UTP20, WAS, GLYATL1P2, KRABD1, GNL3L, TIGD5, RP11-193H5.2, MRPL17, APEX1, STMN1P2, HNRNPR, C1DP1, ERAL1, ZNF567,
CH17-385C13.2, EIF5P1, JPT2, AAR2, KRT8P34, RP11-493E3.2, SS18L2, NAP1L4, MED18, PSMG2, OR7E162P, PRKRA, ZNF333, DNAJB5, SMN1, ZNF548, COMMD2, RP11-548K12.6, HMGXB4, STK32B, SRSF7, CDK5RAP2, SPCS2, TOX3, RPN2,
F13B, PDXDC1, RP11-169L17.3, HNRNPA1, NFRKB, AOX2P, CENPO, IVD, PGBD1, TMEM163, CATIP, RAN, EPS15P1, RBPJ, HDAC3, DNAJB13, PIWIL3, DAXX, NIT1, GPR21, REV1, KRABD4, COMMD5, PSTK, ZNF565,
ACAT2, DEFB121, ACP6, TPR, MRPS21, CYYR1, EEF1A1, IK, RCVRN, RP11-522B15.6, RP11-331F4.4, PILRA, TNS4, RBM8A, ADNP, COPS6, TAF9, SNRPD1, SPATA31D3, CR769776.3, POLE3, SOX4, TCP11L1, LIG1, GLYATL1,
MRPS2, PRR11, POM121L1P, HNRNPA2B1, RP11-147I3.1, SYCP1, RP4-765C7.2, NUP160, RP4-742C19.12, GNAI3, RPF1, SCN11A, CTD-2313D3.1, PPP1R1AP1, RP11-344L21.1, AC009313.2, EFCAB3, C6orf141, CABP4, RHOT1P3, TIMCC, MRPS21P8, ADAM33, EFCAB10, GTSE1,
LRRC74A, NCAPH, XKR5, CCNYL1, CDV3, WDR41, G6PC1, GTF2H2B, ARHGAP11A, NME1, COPB2, CTC-224D3.1, HYPK, RP11-307N16.6, COX6B1P3, LDHAL6A, DCDC1, HMGB1, COPS5P1, TARBP2, KIF23, MRPS23, ANKRD10, RP11-435I10.4, LDHAP4,
CCDC197, ZNF564, OTUD3, SRP19, EIF3H, COA4, MORF4L1, GNG4, RP11-524L6.2, PLS3, UCHL3, RBM18, MKS1, RP11-480D4.4, C1orf50, SIRAL2, CHURC1-FNTB, NOP10, TRMT10B, INTS6L, OR7E149P, SAE1, SERBP1P4, LDHBP1, SINHCAF,
AC005176.2, PSMD7, AKR1A1, MRPS21P7, HSPE1, E2F6P3, APOA2, DBI, DBF4, SAMM50, RPL15, COA1, RBMX, TEX10, RFX2, FKBP4P6, MTREX, GJB7, NVL, SEM1, REC8, RP11-613H2.3, ZNF260, RAMACL, CDC123,
EIF3L, SPCS2P3, ODC1, DDB2, CCDC38, SLC39A4, KRT18P61, SERAC1, RP11-265B8.5, MRPL39, KIF18B, PHB1P13, FAM197Y8, CCL15, LDHAL6CP, HNRNPH3, FKBP3, PGGT1BP2, EIF1P5, ZNF586, RP11-136C24.3, APRT, ATG12, CCDC188, SCTR

Transcription factor: TFCP2 (transcription factor CP2)
